Organism: Drosophila melanogaster
Source: Alliance of Genome Resources disease annotations
Evidence codes: IEA electronic annotation

Associated genes (2):
- CG9727 (uncharacterized protein): implicated via orthology, IEA based on RFX5 (Hsa)
- CG5846 (uncharacterized protein): implicated via orthology, IEA based on RFXANK (Hsa)

Disease: MHC class II deficiency
A severe combined immunodeficiency that is characterized by deficiency of MHC class II molecules that causes lack of immune protection against bacteria, viruses, and fungi and thus causes early death in childhood, and has material basis in autosomal recessive inheritance of mutation in the CIITA, RFX5, RFXANK, and RFXAP genes.
Identifier: DOID:5812
Synonyms: BLS
Parent terms: is a severe combined immunodeficiency
